PMC5677954-41536 2017 9 MOESM2 ESM.csv--STAT1 STAT1
Homo sapiens, Enrichr library Rummagene transcription factors

Study: PMC5677954
Set type: gene sets mined from supplementary tables of open-access papers
Resource: https://rummagene.com/

Genes (45):
- STAT3 (signal transducer and activator of transcription 3)
- STMN1 (stathmin 1)
- TAF4 (TATA-box binding protein associated factor 4)
- TERT (telomerase reverse transcriptase)
- TF (transferrin)
- TGFA (transforming growth factor alpha)
- TGFB1 (transforming growth factor beta 1)
- TGFB1I1 (transforming growth factor beta 1 induced transcript 1)
- TGFB2 (transforming growth factor beta 2)
- TGFBR2 (transforming growth factor beta receptor 2)
- THPO (thrombopoietin)
- THRA (thyroid hormone receptor alpha)
- THRB (thyroid hormone receptor beta)
- TIMP1 (TIMP metallopeptidase inhibitor 1)
- TLR4 (toll like receptor 4)
- TNF (tumor necrosis factor)
- TNFRSF10A (TNF receptor superfamily member 10a)
- TNFRSF10B (TNF receptor superfamily member 10b)
- TNFRSF10C (TNF receptor superfamily member 10c)
- TNFRSF10D (TNF receptor superfamily member 10d)
- TNFRSF11A (TNF receptor superfamily member 11a)
- TNFRSF12A (TNF receptor superfamily member 12A)
- TNFRSF1A (TNF receptor superfamily member 1A)
- TNFSF10 (TNF superfamily member 10)
- TNFSF11 (TNF superfamily member 11)
- TNFSF12 (TNF superfamily member 12)
- TNFSF12-TNFSF13 (TNFSF12-TNFSF13 readthrough)
- TP53 (tumor protein p53)
- TP63 (tumor protein p63)
- TP73 (tumor protein p73)
- TREM2 (triggering receptor expressed on myeloid cells 2)
- TRIM24 (tripartite motif containing 24)
- TSC2 (TSC complex subunit 2)
- TSG101 (tumor susceptibility 101)
- TWIST1 (twist family bHLH transcription factor 1)
- TXN (thioredoxin)
- TXNIP (thioredoxin interacting protein)
- UIMC1 (ubiquitin interaction motif containing 1)
- VCAN (versican)
- VCL (vinculin)
- VDR (vitamin D receptor)
- VHL (von Hippel-Lindau tumor suppressor)
- VIP (vasoactive intestinal peptide)
- WNT1 (Wnt family member 1)
- WNT16 (Wnt family member 16)
